Gene set: HK2
Species: Homo sapiens
Database: Harmonizome dataset Pathway Commons Protein-Protein Interactions
Description: hexokinase 2. Hexokinases phosphorylate glucose to produce glucose-6-phosphate, the first step in most glucose metabolism pathways. This gene encodes hexokinase 2, the predominant form found in skeletal muscle. It localizes to the outer membrane of mitochondria. Expression of this gene is insulin-responsive, and studies in rat suggest that it is involved in the increased rate of glycolysis seen in rapidly growing cancer cells. [provided by RefSeq, Apr 2009] (NCBI Entrez Gene Database, 3099)
Link: http://www.ncbi.nlm.nih.gov/gene/3099
Set type: interacting protein
Association: protein-protein associations from low-throughput or high-throughput protein-protein interaction data
Measurement: association by data aggregation

Genes (602):
AARS1, ABCE1, ACAT1, ACO2, ACP1, ACSM3, ACTC1, ACTN4, ACTR2, ACTR3, ADAMTSL4, AFDN, AGFG1, AIMP2, AK2, AKR7A2, ALDH18A1, ALDOA, ALYREF, ANKHD1, ANKRD17, ANP32B, ANXA1, ANXA2, AP2A1,
AP2B1, AP2M1, AP2S1, APOE, APRT, ARCN1, ARF5, ARIH2, ARL2, ARPC3, ARPC4, ASNS, ATAD3A, ATP5F1A, ATP5F1B, ATP5F1C, ATP5ME, ATP5PO, ATXN2L, BLVRB, BOLA2, BUB3, BYSL, CACYBP, CAD,
CAPN1, CAPNS1, CAPRIN1, CAPZA1, CAPZB, CBL, CBX3, CCAR1, CCT2, CCT3, CCT4, CCT5, CCT6A, CCT7, CCT8, CD2AP, CDK1, CFL1, CHCHD3, CHD4, CHMP2A, CHMP4B, CIRBP, CLIC1, CLTA,
CLTC, CNBP, CNOT1, COASY, COPA, CORO1C, CPSF7, CSE1L, CSNK1A1, CSNK2B, CTSD, CTSH, CYCS, DARS1, DAZAP1, DBN1, DDOST, DDX1, DDX17, DDX18, DDX21, DDX39B, DDX3X, DDX42, DDX5,
DDX6, DECR1, DHX15, DHX16, DHX30, DIAPH1, DIMT1, DNAJC7, DNM2, DNMT1, DRG1, DYNC1H1, EBNA1BP2, EDC4, EEF1B2, EEF1D, EEF1E1, EEF2, EFTUD2, EGFR, EIF2S1, EIF3A, EIF3B, EIF3C, EIF3D,
EIF3E, EIF3I, EIF3K, EIF3L, EIF4A1, EIF4A3, EIF4E, EIF4G1, EIF4G2, EIF4H, ELAVL1, EMD, ENO1, EPN1, EPRS1, EPS15, EPS15L1, ERLIN1, ESD, ESYT1, ETF1, FARSB, FASN, FBL, FBXO6,
FERMT3, FKBP4, FLNA, FLNB, FLNC, FLOT1, FNTA, FSCN1, FUBP1, FUBP3, FUS, G3BP1, GALK1, GANAB, GAPDH, GART, GLRX3, GMPS, GNAI3, GNB1L, GOLGA7, GP1BB, GRB2, GSTK1, GSTP1,
GTF2B, GYG1, GYS1, H1-4, H1-5, H2AZ2, H2BC13, H3-4, H4C6, HBA2, HBE1, HBG1, HBG2, HBZ, HEATR1, HEXB, HIP1, HIP1R, HMGA1, HMGB1, HMGB2, HNRNPA0, HNRNPA1, HNRNPA2B1, HNRNPA3,
HNRNPAB, HNRNPC, HNRNPD, HNRNPDL, HNRNPF, HNRNPH1, HNRNPH3, HNRNPK, HNRNPL, HNRNPM, HNRNPR, HNRNPU, HP1BP3, HSD17B10, HSP90AA1, HSP90AB1, HSPA1B, HSPA5, HSPA8, HSPA9, HSPB1, HSPD1, HSPE1, IARS1, IGF2BP1,
IGF2BP2, IGF2R, IGFBP4, IGHG1, ILF2, ILF3, IMMT, INPPL1, IPO5, IPO7, IQGAP1, IST1, ITGA4, ITGA5, ITGB1, ITSN2, KHSRP, KIDINS220, KIF2C, KPNA2, KPNB1, KRT1, KRT10, KRT16, KRT18,
KRT19, KRT2, KRT6A, KRT8, KRT9, LARP1, LARS1, LDHA, LDHB, LGALS1, LMNA, LMNB1, LONP1, LRPPRC, LRRC59, LSM3, LYPLA1, LYPLA2, MACF1, MACROD1, MACROH2A1, MAP4, MAPRE1, MARS1, MATR3,
MBNL1, MCM2, MCM3, MCM4, MCM5, MCM6, MCM7, MDH2, MDN1, MEMO1, MIF, MRPL19, MRPL43, MRPS23, MRTO4, MSN, MTHFD1, MTREX, MYBBP1A, MYH10, MYH9, MYL4, MYL6, MYO18A, NAA15,
NAA38, NACA, NAPA, NAT10, NDUFA2, NDUFS1, NDUFS3, NONO, NPM1, NQO1, NSUN2, NTPCR, NUBP1, NUCLEOLIN, NUDC, NUDCD3, NUDT21, NUP155, NUP188, NUP205, NUP210, NUP214, NUP93, PABPC1, PABPC4,
PAFAH1B3, PAICS, PARP1, PCBP1, PCBP2, PCM1, PCMT1, PDCD10, PDCD6, PDCD6IP, PDHA1, PDLIM1, PES1, PFDN2, PFKL, PFKP, PFN1, PGAM5, PHB1, PHB2, PHF5A, PI4KA, PICALM, PIK3R2, PIN1,
PKM, PLEC, PMVK, PNP, PPA1, PPIA, PPID, PPIH, PPIL1, PPP1CA, PPP1CB, PPP2R1A, PPT1, PRDX1, PRDX2, PRDX3, PRDX6, PRKCE, PRKDC, PRKN, PRMT5, PRPF3, PRRC2C, PSMA1, PSMA3,
PSMA4, PSMA5, PSMA6, PSMA7, PSMB1, PSMB2, PSMB6, PSMC5, PSMC6, PSMD11, PSMD12, PSMD13, PSMD2, PSMD3, PSMD9, PSME3, PTBP1, PTGDS, PTGES3, PTPN11, PTPN23, PUM1, PYCR1, PYGL, PYGM,
QARS, QKI, RAB10, RAB35, RAB5C, RAC1, RAC2, RACK1, RALY, RAN, RANBP1, RAP1B, RAP2B, RARS1, RAVER1, RBM14, RBM3, RBM4, RBMX, RCC1, RCC2, RFC4, RPA1, RPL10, RPL10A,
RPL11, RPL12, RPL13, RPL13A, RPL14, RPL15, RPL17, RPL18, RPL18A, RPL19, RPL21, RPL22, RPL23, RPL23A, RPL26, RPL27A, RPL28, RPL3, RPL30, RPL31, RPL35, RPL36, RPL38, RPL4, RPL5,
RPL6, RPL7, RPL7A, RPL8, RPLP0, RPN1, RPS10, RPS11, RPS13, RPS14, RPS15A, RPS16, RPS18, RPS19, RPS2, RPS20, RPS21, RPS23, RPS24, RPS25, RPS27, RPS28, RPS3, RPS3A, RPS4X,
RPS5, RPS6, RPS7, RPS8, RPS9, RPSA, RSL1D1, RUVBL2, S100A7, S100A8, SAR1B, SARS1, SART3, SCAP, SCRIB, SDCBP, SDHA, SDHB, SEC24C, SEC31A, SEC61B, SEPTIN7, SF1, SF3B3, SFPQ,
SKIC8, SLC25A5, SLC2A1, SLC2A4, SLIRP, SMARCA5, SMCHD1, SND1, SNRNP200, SNRNP70, SNRPA1, SNRPD1, SNRPD2, SNRPD3, SNRPF, SNU13, SNX3, SRI, SRM, SRP14, SRP9, SRSF1, SRSF6, SRSF9, SSRP1,
STAT5B, STIP1, STMN1, STOM, STON2, SUMO2, SUMO3, SYK, SYNCRIP, TAGLN2, TARDBP, TARS1, TBC1D15, TCERG1, TCP1, TFAM, TFRC, TIA1, TIAL1, TIGAR, TLN1, TMPO, TNPO1, TOMM34, TOP1,
TOP2A, TPR, TRAP1, TRIM28, TTC9C, TTLL12, TUBB, TUBB4B, TUBB6, TUFM, TXN, TYMS, U2AF2, UBAP2L, UBC, UBD, UBE2M, UBE2NL, UBL5, UBQLN1, UBQLN4, UBR4, UCK2, UPF1, UTP18,
VAMP8, VAPA, VARS1, VASP, VCAM1, VCL, VCP, VDAC1, VDAC2, VIM, VPS35, VTA1, WDR36, XPO1, XPO5, XRCC5, XRCC6, YARS1, YBX1, YES1, YTHDF2, YWHAB, YWHAE, YWHAG, YWHAZ,
ZBTB17, ZYX
